GO term: FATZ binding
Species: Canis lupus familiaris
Database: Gene Ontology annotations
Description: Binding to a member of the FATZ family of proteins, filamin-, actinin-, and telethonin-binding proteins of the Z-disc of striated muscle. FATZ proteins are located in the Z-disc of the sarcomere and are involved in a complex network of interactions with other Z-band components.
Identifier: GO:0051373
Synonyms: calsarcin 1 binding; calsarcin 2 binding; calsarcin 3 binding; calsarcin binding; FATZ 1 binding; FATZ 2 binding
Parent terms: is a cytoskeletal protein binding
Aspect: molecular function
Evidence codes: IEA electronic annotation

Genes annotated directly: enables, IEA (4):
ACTN2, MYOZ1, MYOZ2, MYOZ3
